Saccharomyces pastorianus: curated Gene Ontology annotations
Source: UniProt-GOA
Evidence codes: EXP inferred from experiment; ISS sequence or structural similarity

chromosome (cellular component, GO:0005694)
- REC114 (Meiotic recombination protein REC114): located in, ISS

NADPH dehydrogenase activity (molecular function, GO:0003959)
- OYE1 (NADPH dehydrogenase 1): enables, EXP PMID:9830019

homoserine O-acetyltransferase activity (molecular function, GO:0004414)
- MET2 (Homoserine O-acetyltransferase): enables, ISS
